# autosomal dominant nonsyndromic deafness 64

Organism: Xenopus laevis
Source: Alliance of Genome Resources disease annotations
Evidence codes: IEA electronic annotation

An autosomal dominant nonsyndromic deafness that has material basis in mutation in the DIABLO gene on chromosome 12q24.

Associated genes (2):
- diablo.L (diablo, IAP-binding mitochondrial protein L homeolog): implicated via orthology, IEA based on DIABLO (Hsa)
- diablo.S (diablo, IAP-binding mitochondrial protein S homeolog): implicated via orthology, IEA based on DIABLO (Hsa)

Identifier: DOID:0110585
Synonyms: autosomal dominant deafness 64; autosomal dominant nonsyndromic hearing loss 64; DFNA64
Parent terms: is a autosomal dominant nonsyndromic deafness
